microRNA: mmu-miR-29c-3p (part 1 of 2)
Species: Mus musculus
Database: DIANA-TarBase v9

Targets supported by HITS-CLIP (4208):
Akap10, Traf6, Ftsj3, Cxadr, Gmeb2, Jph2, Mospd3, Gpr146, Itpr1, Mnd1, Dnaja4, Elk4, Gatm, Ugt1a6b, Usp8, Chchd3, Mief1, Tesk2, Mapk1ip1l, Tdrd7, Lats1, Rassf8, Arap2, Crebrf, Rassf5,
Sp100, Slc39a6, Suco, Eif4g3, Stat5b, Slc35a2, Phkb, Ddx20, Bsg, Bcl2, Siral2, Ube2w, Lipe, Daxx, Arhgap31, Knl1, Ndor1, Elovl1, Tns1, Ccr7, Manea, Lrrc8a, Yap1, Cdc42, Ggct,
Mindy4, Cdc16, Ccnf, Sik1, Rad54l2, Mcl1, Snx4, Kras, Pgm1, Cbfb, Ldb3, Trappc10, Ppp1r12c, Pomt1, Emp1, Krit1, Mpeg1, Dbf4, Nipal1, Gprin3, Ankrd52, Mterf4, Ambra1, Acot7, Ndufb2,
Srf, Psmb4, Tmc8, Cmtm6, Myo5a, Cux1, Abhd17c, Alkbh8, Kif13a, Alg11, Cyria, Sgtb, Tut7, Kdm3b, Klhl26, Mbd5, Pmvk, Ctdspl2, Sf3b6, Cdipt, Sh3bp5, Clasp1, Cables2, Tex15, Il21r,
Metap2, Rreb1, Wdfy4, Golga1, Socs1, Socs6, Uba1, Larp1, Pdia4, Rtn3, Lonp2, Zfp827, Dhrs3, Acvr2a, Ahcyl1, Pgap2, Ilrun, Akna, Plin2, Ints6l, Pced1b, Erap1, 2310022B05Rik, Strn, Usp16,
Nfx1, Ehmt2, Mboat1, Ubash3a, Jaml, Slc25a32, Slc44a1, Cbx6, Ppp1r3f, Pla2g6, Ddit4, Plpp6, Golph3l, Rap2c, Hnrnpa2b1, Mylk4, Nhsl2, Fam219b, Ddx55, Slc25a28, Gtf2b, Ccdc88c, Pvr, Man2a1, Rbl1,
Hk2, Purb, Nsdhl, Hrob, Tap2, Crim1, Resf1, Rad9a, Frmd6, Runx1, Ctnna1, Coro1b, Hbs1l, Fam53c, Klc2, Wbp1l, Ammecr1l, Mettl14, Sec24c, Zfp91, Atp5f1c, Prune1, Atxn7l3b, Ms4a4b, Eif3c,
Baz1b, Blm, Canx, Rev3l, Ifitm6, Ccdc9b, Dpy19l3, Dennd1b, Ugp2, Comt, Morf4l2, Ankrd11, Hspd1, Herc1, Zbtb38, Tmx1, Spry1, Chmp2a, Il4ra, Ppp2r5c, Fermt3, Scai, Nasp, Acap2, Surf4,
Tpk1, Riok1, Atp2b4, Sipa1, Col15a1, Eif2b2, R3hdm2, Acp6, Tab1, Ugdh, Scd2, Dnajc8, Fnip2, Itm2b, Atp2a3, Aldob, Grk6, Brd3, Tnpo1, Clasp2, Sympk, Nup155, Mcf2l, Tbc1d1, Ppp2cb,
Bdh1, Rfx7, Fbxw7, Ccna2, Enpp1, Cggbp1, Oxsr1, Nfxl1, Ppid, Hk1, Ptpn6, Kcnq1, Zfp707, Oxct1, Usp19, Nedd9, Hgs, Traf3, Csnk1a1, Acox1, Lancl2, Nrap, Flnc, Itgb8, Cercam,
Nup160, Usp32, Cpap, Pdp2, Casp4, Kin, Ip6k2, Thumpd3, Trim25, Cbx2, Zbed6, Tln1, Ap2a2, Akt3, Lasp1, Timm44, Acaca, Castor1, Utp3, Serpina3g, Gfi1, Atp6v1c1, Tbpl1, Tnrc18, Bcor,
Irf9, Pcf11, Jak3, Tprkb, B4galt7, Trim35, Ogfr, Lman2, Rcor1, 4930523C07Rik, Pmp22, Cbll1, Bag2, Hmmr, Atpaf1, Ercc4, Mfsd1, Cnih4, Gnpat, Themis, Pald1, Abhd4, Vps4b, Lnx2, Kmt2e,
Prkcq, Gls, Gpr3, Hdac3, Jmjd6, Atr, Mknk2, Zbtb44, Pde4d, Pcgf3, Ric1, Kat6a, Capza2, Peli2, Pigt, Pik3c2a, Ppp1r10, Ubfd1, Osbpl11, Cpne1, Phtf2, Gpr65, Ttll4, Cysltr1, 2310022A10Rik,
Chd2, Zfp871, Depdc5, Zbtb47, Sf3a2, Stat4, Gnl3, Nono, Ccdc90b, Bcl3, Hivep2, Ctsh, Abtb2, Map2k7, Pigc, Mrpl37, Slc8a1, Cmtr1, Dab2, Ablim1, Zhx3, Map7d1, Kpna3, Psme4, Csl,
Ankrd40, Acbd5, Cmtm4, Cd5, Pcmtd2, Snrnp40, Timm17a, Rhobtb3, Cd81, Smug1, Sestd1, Tle3, Ehbp1l1, Itpr2, Pygb, Bhlhe40, Acads, Snrnp27, Gnaq, Dcun1d4, Ncbp1, Ctr9, Phactr2, Nudt18, Ccne2,
Zyx, Bach1, Ppp3r1, Stim1, Tex30, Ttc7b, C5ar2, Trdn, Ube3c, Nelfb, Zbtb11, Ankib1, Ccar1, Fkbp5, Prpsap1, Lamc2, Nap1l3, Mta1, Rpn2, Obscn, Kdm4b, Dnajb12, Lcp2, Mettl8, Abcd3,
Nsmce2, Vps13c, Psma1, Alyref2, Clint1, Smim19, Polr2f, Srd5a1, Dag1, H2aj, Lipa, Pou2f2, Itpk1, Cdc14a, Ttn, Cep170, Podxl, Herc6, Nol8, Cd274, Hspg2, Raph1, Sde2, Psmd1, Ptp4a1,
Ccdc50, Pank3, Rnf19a, Sfpq, Bdp1, Vdac1, Hs3st3b1, Mib1, Smad7, Smtnl2, Slc39a4, Spred1, Pdpk1, Slain2, Gng12, Vgll4, Mgst1, Trps1, Rab14, Gnl2, Cep43, Kif11, Rad51, Cd300lg, Cln3,
Gdi2, Cep76, Sertad3, Inpp5k, Bcl11b, Eif2b1, Coq8b, Dhx16, Mark4, Ltbp1, Lrrcc1, Aox1, Adprh, Ndst1, Gimap1, Cox8a, Rad23b, Rap1gds1, Ube4b, Arpc5, Usp36, Morc2a, Kdelr2, Dyrk1a, Ss18,
Arl5a, Nrde2, Snx17, Gimap8, Med16, Chtf18, Mob4, Tlr9, Cbl, Skic3, Gtf3c4, Csnk1g1, Ptdss1, Mycn, Pacsin3, AC115631.1, Nt5dc3, Fchsd2, Bltp2, Spdl1, Csf2rb, Akap7, Actb, Pde4b, Rrn3,
Leprotl1, Adamts10, Il21, Fsd1l, Dcaf17, Itfg1, Utp18, St3gal5, Sppl2a, Gpr18, Adnp, Rfc3, Ywhae, Ube3a, Itgb1, Hmbox1, Dcbld1, Sh3kbp1, Rnaseh2c, Tkfc, Ywhag, Itm2a, Gna12, Stx11, Ubxn4,
Kmt5a, Rad21, Fyco1, Fam32a, Dpy19l1, Zbtb5, Gm49510, Emc8, Tspyl2, Serp1, Slc71a2, Acp5, Myom1, Fkbp8, Taok3, Egr3, Foxn2, Rraga, Tead4, Bmpr2, Dnase1l1, Puf60, Dcaf12, Pdha1, Mfhas1,
Phf5a, Arpc1b, Dgkz, Alg10, Prdx1, Ca14, Rnf213, Adss1, Eif4e2, Fem1c, Hmgcr, Ssrp1, Gpnmb, Igfbp4, Hdhd5, Yes1, Prpf4b, Ogt, Atg2b, Rpp38, Dennd2d, Ppip5k1, Max, Taf5, Eme2,
Nol4l, Rragb, Psmc6, Urod, Folr2, Capn7, Fmn1, Polk, Sap30, Zmat3, Kyat3, Psmc3, Abcb9, Tes, Rbm41, Slc37a2, Psme3, Nsun3, Ncoa3, Unc45a, Rfwd3, Rasal3, C1d, mt-Nd4, Zfp207,
Zzz3, Vps16, Mideas, Nr4a3, Frat2, Taf10, Osbpl9, Ppm1a, Ice1, Pln, Arhgap45, Rab22a, Nktr, Galnt2, Gak, Tmem59, Coro6, Nop58, Snx18, Arhgap35, Itgal, Pde7a, Slc35b4, Cul3, Prrx1,
Otud5, Nfatc2ip, Rasa1, Tanc1, Thoc2, Tmem234, Cisd1, Nup98, Hspa14, Lrp8, Rb1cc1, Pogz, Nptn, Zfp644, Ptpra, Mast2, Tab2, Maz, Osbpl8, Mbd6, Gyg1, Sh3pxd2b, Ier3, Tacc3, Snd1,
Stx7, Ahr, Rap1b, Ly6c1, Taf9, Marchf7, Rasal2, Bcl9l, Cinp, Zdhhc17, Prpf3, Zmiz1, Fuca2, Itgb2, Pdcl, Tusc1, Pak1ip1, Cpd, Tet1, Vps29, Zbtb14, Smad5, Prps2, Lsm11, Nampt,
Rab21, Xpot, Mcm7, Heg1, Chsy1, Tmem167b, Rabep1, BC016579, Med1, Elac1, Fbxo32, Pak4, Sod2, Ngly1, Tsr3, Tpi1, Kdm6b, Ino80d, Cwc22, Tubb2a, Cd300lb, Prkd2, Ap4b1, Crk, Mbnl1,
Rassf4, B3gat3, Lix1l, Usp15, Prob1, Nucleolin, Abcf3, Ifng, Niban2, Rala, Cxcr5, Btbd8, Wdr76, Scn5a, Tmem87a, Atrip, Pim2, Slc25a5, Tspo, Prelid2, Bsdc1, Slc72a1, Sh3pxd2a, Nfkbiz, Nrep,
Usp39, Tasor2, Ndufs1, Stk4, Ddx50, Thoc5, Fau, Rbm24, Mtmr3, Anapc16, Lratd2, Tardbp, Alg9, Ephx4, Gzmb, Son, Aurkb, H4c4, Ltv1, Ncoa5, Paqr7, Zfp41, Nsd3, Gpr132, Fbxo33,
Ptpn11, Mllt11, Trpm7, Brd8, Ptges3, Nlk, Lmo7, Fmr1, Srrm2, Lamtor4, Fh1, Ppif, Dcp1a, Rbm34, Tcf12, Patl1, Hccs, Csnk1g3, Vps25, Arpc1a, Eif2ak4, Armcx5, Prrc2b, Alpk2, Lin54,
Zcchc2, Tbc1d2b, Supt5, Agpat3, Tnik, Nfic, Ccng2, Hypk, Pitpna, Cdc37, Acin1, Cdc73, Diaph1, Zfp703, Rars2, Hmgcs1, Sgo2a, Dop1a, Sucla2, Aff1, Ddx3x, Washc3, Ctsc, Dennd3, Rpap1,
Bax, Maf, Adam1a, Lmbrd1, Peak1, Adgre5, Elk3, Tbc1d22b, Ubn1, Gtf2i, U2surp, Bach2, Rgs10, Pex19, Klf2, Speg, Ccnk, Gnai3, Pdhx, Espl1, Gab2, Epc1, Nop2, Abl1, Sh2d2a,
Ccr5, Uspl1, Mcts1, Uhrf2, Men1, Oat, Sh2b3, Mdn1, Cenpc1, Prkrip1, Tm9sf3, Mto1, Dtx4, H2bc18, Coro1c, Cpsf7, Fam3c, Ankrd13c, Spry2, Dlg3, Cblb, Bbx, Lyst, Ro60, Exosc7,
Rap2b, Amacr, Elf1, Appbp2, Shld2, Atxn1l, Stt3b, Myocd, Ints3, Paxip1, Pign, Uqcrc1, Unc93b1, Ythdc1, Clta, Sfxn3, Iqgap1, Prdx3, Cep350, Stam2, Atg12, Ddx51, Sigirr, Cdk8, Ifrd2,
Nfe2l2, Ccdc166, Ankrd10, Mxd1, B4galt6, Agfg1, Inhba, Tmem229b, Ptprc, Nlrc5, Galnt15, Ppp6r3, Aen, Kdm2a, Wdr74, Nap1l4, Myom2, Mtch1, Daam1, Psmb9, Fbxl14, Mrpl43, Scyl2, Vps35, Rcc1,
Pds5b, Ddx52, BC005537, Nfatc2, Bclaf3, Qars1, Gtpbp1, Cep104, Parp14, Plgrkt, Supt7l, Ppp2r5e, Lmf2, Rnpepl1, Atp2b1, Eef1a1, Pik3r1, Pramel12, Arhgef10, Cmpk1, Pcbd2, Rbx1, Hapstr1, Amfr, Trp53inp1,
Zfyve16, Sqstm1, Gmfg, Crybg2, Tmem168, Znrf2, Klhl42, Pid1, Gtf2h1, Rlim, Nek7, Gm49368, Zdhhc21, Zfp26, Eif3d, Nr2c2, Arih1, Zfx, Igf1, Rgs2, Gimap6, Acsl4, Lrrc14, Prdm10, Hsp90ab1,
Sirt5, Birc6, Picalm, Gpbp1l1, Pabpn1, Pabpc1, Terf2ip, 1700123O20Rik, Arhgef12, Xpo1, Rnf146, Asxl1, Cdk6, Celf1, Rin3, Clip1, Rab11a, Araf, Rock1, Inafm2, Usf3, Tlk1, Zfp53, Tbc1d13, Emsy,
Erbin, Nmt2, Chordc1, Adipor2, Ago3, Atm, Nmt1, Vps18, Atxn2, Pglyrp2, Ube3b, Rab10, Pmepa1, Mybl1, Baz2a, Orc3, Slc25a46, Fbh1, Siah1b, Txndc15, Srsf1, Hectd1, Midn, Spag5, Pnpla8,
Snrpd1, Tapbp, Cdk2, S100a13, Zfp277, Tgfbr1, Zbtb20, Zfp592, Flnb, Map4k2, Uaca, Gabpa, Pygm, Tomm34, Knop1, Crot, Rttn, Lpcat3, Metap1, Ikzf1, Rsrc2, Exosc4, Zmym2, Tor4a, Suz12,
Btla, Gspt1, Snx5, Lmbr1l, Ttc5, 4930503L19Rik, Cdc42se2, Ppp4r3a, Luc7l, Hipk1, Trappc11, Dusp22, Bora, Hip1, Ikbke, Man1c1, Arf2, Ttc17, Dennd5a, Dgat2, Fam76b, Tmem38a, Spty2d1, Rlf, Itga6,
Myo9a, Slc38a1, Ndufa2, Rad51d, Cpsf1, Polr1a, Idh3b, Kif22, Prrc2a, Ltn1, Amer1, Uso1, Def6, Fbxw11, Srsf7, Tbxas1, Lgals9, Ccne1, Ttc14, Vldlr, C1qa, Trrap, Bak1, Fbxo34, Nf1,
Dhx35, Ccnt2, Adk, P4ha2, Dnajb5, Phf6, Gpx1, Smc1a, Plau, Med8, Nudt7, Hspa4, Ylpm1, Wee1, Ctsl, Akap9, Azin1, Xpo6, Xrn1, Gon4l, Ostc, Nr3c1, Slc25a24, Pam, Rnf113a1,
Rab2a, Rdx, Zfp367, Nup62, Srpra, Qser1, Jarid2, Wipi1, Des, Rab33b, Kdm4c, Ranbp9, Pus10, Prdm11, Socs3, Zfp622, Ptger4, Hint2, Cyth3, Gabarap, E2f7, Tap1, Tut4, Maged1, Eif4a2,
Clpx, Mcm3ap, Sgpp1, Cd38, Ap4e1, Tbl1xr1, Stk39, Susd6, Agl, Wasl, Adamts6, Vps54, Cdh2, Cd69, Zdhhc5, Celf2, Otud1, Sbno2, Wapl, Yme1l1, Dpm3, Rpia, Uhmk1, Stk38, Dek,
Ddx24, Cyba, Fzr1, Hivep3, Tle5, Lpl, Trpc4ap, Wdr41, Spryd4, Acbd3, Sc5d, Appl2, Zfp646, Plekha2, Mybpc3, Tsc22d2, Klhl2, Pex5, Pcyt2, Cd79a, Zfp770, Pgap1, Foxp1, Myo6, Sbno1,
Ddi2, Klf9, Rsu1, Ptbp3, Ccdc117, Ccr2, Prc1, Sos1, Flt3l, Hadh, Xpc, Nolc1, Cct6a, Myb, Rock2, Tmem256, H2ax, Chmp1b2, Zfhx3, Slc25a36, Ldlr, Brd4, Rnf144b, Btf3, Samtor,
Wdr7, Rprd2, Pfkl, Mphosph10, Osgin2, Slfn1, Phlda1, Nelfa, Jak1, Elp3, Atp6v1a, Ndc1, Sh3gl3, Ryr2, Wbp2, Kmt2a, Gid8, Slc25a51, Arl14ep, Mettl21c, Sdcbp, Slc41a1, Hycc1, Zmym4, Lpar6,
Scarb1, Nxpe3, Dnmt1, Sipa1l1, Slc25a22, Wdr43, Pias1, Mtmr6, Mkln1, Rnf114, Pik3cg, Etfdh, Ltb, Lpcat1, Msh3, Gpd1l, Snn, Tnfrsf1a, Ccn4, Ldhal6b, Enho, Copa, Mrpl45, Lysmd4, Ipcef1,
Hook3, Atp5pb, Tbcel, Nsun2, Kbtbd4, Prrg1, Gramd2b, Slc1a5, Rmnd5a, Pdxdc1, Bcl11a, Ak1, Ints5, Secisbp2, Josd1, Gpr157, Lims1, Tbc1d25, Ada, Bet1, Cep120, Ndufa3, Uba3, Man1a, Ubqln2,
Sppl3, Repin1, Vkorc1l1, Ska2, Prune2, Spp1, Nckap1l, Rere, Ints6, 4833420G17Rik, Osbp2, Abl2, Helq, Uap1, Rab12, Pdcd4, Gtf3c1, Wdr91, Tpd52, Epn1, Tsc22d3, Rbm45, Prr11, Cept1, Clpb,
Cd82, Zfyve26, Sec24b, Zhx1, Tmem65, Fasl, Kbtbd7, Ptcd3, Erlin2, Aco1, Ifngr2, Polr2e, Gtf2f2, Tollip, Banp, Kpna6, Mtmr14, Slc2a3, Slc35a3, Hdac6, Lonrf1, Nab1, Sirt7, Entpd7, S100a10,
Nacc1, Atp10a, Ago1, Eif1ad, Mrpl52, Arrb2, Zfp948, Slk, Adam8, Zfp280b, Serbp1, Rps6ka5, Fcho2, Ech1, Ampd3, Tubgcp3, Dctn1, Rnasel, Carmil2, Hcn2, E2f4, Zfp263, Dock8, Stk40, Bcl2l15,
Zfp169, Slc4a7, Coq3, Tiparp, Gtf3c6, Vps50, Cap2, Psip1, Adam10, Dnajb1, Pim3, Gtf3c2, Ptpre, Atp6v0a2, Fgfr1op2, Casd1, Cstf2, Dtnb, Vps13d, Tbc1d7, Rbm48, Osbp, Ssr2, Smox, Gpr183,
Gsk3b, Micu2, Lage3, Hspa9, Eif3a, Strap, Rbm22, Ccnc, E2f1, Psmd3, Dlgap4, Dst, Tmem183a, Arl6ip5, Psme2b, Ranbp2, Lamb2, Ppp1r12a, Thoc7, Kpna1, Ist1, Plcg1, Arl2bp, Ccnl2, Kif1b,
Nub1, Abhd17b, Myo1c, Snx2, Brwd3, Bscl2, Zscan29, Inpp5d, Maea, Fry, Panx1, Pgp, Kcnk7, Pola1, Eif3l, Cped1, Klf6, Mien1, Adam9, Glul, Afg3l1, Tmem147, Sirt1, Abi2, Crbn,
Pfkfb3, Iqcb1, Ado, Gbp9, Arid4b, Spg7, Epha4, Retreg2, Tomm70a, Brd9, Bbip1, Zfp36, Trim54, Mcm3, Rab30, Scfd1, Rhoq, Fkbp2, Ppp2r3a, Ophn1, Slc6a6, Spop, Dhx37, Plekhg5, Flii,
Tet3, Marveld2, Pgpep1, Csde1, Cat, Cct4, Bahd1, Ccnj, Rcc2, Rora, Cyfip2, Pafah1b1, Mapk6, Lif, Pou2f1, Mcrip2, Stau1, Fndc3b, Fos, Cse1l, Sprtn, Dmwd, Apc, Retreg3, Prpf40a,
Stab1, H2-D1, Med24, Ppp1r13b, Polr2b, Lancl3, Bbc3, Mark2, Pkn2, Rasa2, Eif1, Cul1, Kdm5c, Tnrc6b, Ctsa, Sart1, Hcfc2, Plk4, Med15, Abcb7, Dnajc27, Kdm5b, Msh6, Ppp4r2, Furin,
Mrpl13, Ostm1, Bnip2, Anapc2, Elp5, Npepps, Eea1, Nrdc, Snx16, Rmc1, Eprs1, Cul4a, Erp44, Pi4ka, Ccni, Zfp46, Utp25, Phf23, Mettl13, Grk2, Cpsf3, Ddx46, Macir, Cab39, Mapk14,
Flcn, Focad, Atp6ap2, Ttll12, Mapk8ip3, Rimoc1, Dera, Yars1, Mki67, Zmynd8, Cers2, Tbc1d10b, Ahctf1, Foxo3, Tfrc, Dut, Gaa, Slc43a3, N4bp2l1, Med13l, Scaf4, Zdhhc18, Sting1, Slc41a2, Tmem127,
Zeb2, Ggnbp2, Arfgap1, Cep83, Igf1r, Cdkn2d, Mboat2, Inpp4a, Mat2a, Ubr3, Hs3st5, Pim1, Ddx5, Cmas, Trappc1, Evl, Tnrc6a, Ephx1, Cmya5, Jmjd1c, Cyc1, Arrdc4, Magt1, Riok3, Mef2d,
Pfkm, Cpeb2, Armh3, Smchd1, Gbp7, Dnajb11, Lrch4, Cct7, Soat1, Rbm27, Ccdc141, Ndufb9, Syne3, Luc7l3, Slc35b3, Thada, Fastkd3, Lrig2, Hook1, Cd164, Zbtb9, Slc30a9, Vsir, Arhgdia, Cfl2,
Rap2a, Pccb, Map4k4, Dnajc13, Ect2, Diaph2, Otud7b, Cic, Ddc, Stag2, Rtl5, Paip1, Stk10, Sqle, Spen, Smad2, Eif5, Patz1, Hic2, Cdca4, Macroh2a1, Tarbp1, Siae, Lmcd1, Dld,
Bcas3, Cttnbp2nl, Trmt1l, Cwf19l1, Rab3gap1, Cd40lg, Cybb, Iba57, Cacna1a, Fpgt, Trappc4, Med23, Prdm4, Mthfr, Ttc39b, Dpp4, Ash1l, Il16, Dusp10, Stx17, Smurf2, Ncf1, Rnasek, Nras, Myrfl,
Usp24, Bcl2l2, Srgap2, Xtbd1, Rbm4, Irf4, Polrmt, Selenoi, Rpp40, Ngdn, Kcnn4, Laptm5, Atf7, Rpl30, Nckap5l, Tnfrsf4, Rrm1, Pdik1l, Bambi, Plk2, Cbfa2t2, Rps6ka3, Ccdc88b, Fbxo28, Wipf1,
Rpe, Smg7, Pgap4, Fubp1, Pan3, Nid1, Sesn3, Ajuba, Dchs1, Uggt1, Raf1, Zgpat, Zc3hav1, Itpr3, Ankhd1, Ubr5, Pdlim7, Tmem64, Arl6ip6, Fdx2, Kansl1l, Tmem209, Tbce, Trim63, Hmgn3,
Rack1, Zfp512b, Heatr5a, Arhgap15, Rel, Ppp1r21, Smad6, Gopc, Ubr4, Asah1, Pkd1, Klhl15, Galnt3, Crybg1, Ppm1d, S100a1, Pdzd11, Txnrd1, Ehbp1, Sgk1, Klhl9, Brms1l, Dnajc30, Mtx2, Dcun1d3,
Itgb7, Myo1g, Tob2, Naa30, Aak1, Rxylt1, Adam17, Marcks, Zdhhc13, Tns3, Fbrs, Tm9sf2, Nfia, Rnf130, Rsf1, Calm1, Vps26b, Fbxo21, Map3k14, Eif3m, Uhrf1, Calm3, Mtmr2, Atp7a, Ubac1,
Trappc13, Txlng, Pdhb, Aifm1, Ep300, Csrnp1, Med26, Ptbp2, Btg1, Eif3b, Vegfa, Idh2, Rab40c, Taok1, Faim, Egr2, Wdtc1, Zmym3, Tomm20, Fasn, Clybl, Uros, Stt3a, Zfp36l2, Ncapd2,
Klf7, Cisd2, Nudt1, Nrbp1, Cdk13, Rexo1, Tbc1d10a, Ubl5, Rabac1, Btbd10, Mef2c, Cfap36, Slc25a3, Pik3cd, Mapkapk2, Clip2, Ppp1r3b, Iars1, Tstd3, Slc16a3, Kat2b, Gm45837, Pik3ap1, Helz, Tcf25,
Casp7, Rnpep, Hp1bp3, Prpf4, Zfp787, Nipsnap3b, Spin4, Abcc3, Vti1b, Tm2d1, Kitl, Nceh1, Gramd1b, Ctcf, Drg2, Map1lc3b, Reep3, Itsn2, Frmd4a, Tmem164, Zkscan1, Ahsa1, Rplp1, Akap17b, Gm8369,
Slc25a1, Map9, Mfsd8, Spata6, Fnip1, Ky, Atg2a, Lig3, Spi1, Ptpmt1, Cct5, Mlf1, Tbk1, Pgs1, Gramd4, Smarca4, Nebl, Ap2b1, Sptb, Shisa5, Hspa2, Zscan26, Mtmr1, Myc, Ero1a,
Ppt1, Coro1a, 1600012H06Rik, Tnfsf8, Ext2, Pstk, Cxcr3, Npr3, Rabgap1, Snx20, B4galt5, Tent5a, Scyl3, Twsg1, Atxn2l, Trmt6, Pbrm1, Rufy2, Chic1, Prkab1, Zfp148, Edem2, Eomes, Vapa, Cdc37l1,
Zbtb42, Brip1, Pip5k1b, Parp11, Gbp5, Tmf1, Pigm, Tpr, Acer2, Kif2c, Sertad1, Lbr, Lrrfip1, Acsl1, Lonrf3, Hps1, Wdr44, Cdt1, Pdk3, Kremen1, Ppil4, Yipf5, Rgp1, Pibf1, Tmem87b,
Cyb5b, Abcf1, Polr2j, Zfp800, Dimt1, Rif1, Itpripl1, Topors, Mtfmt, Neu3, Wdr37, Septin7, Dync2h1, Ints10, Taok2, Cap1, Slc35a4, Ipmk, Iffo2, Eps15, Glud1, Hdac1, Glyr1, Fbxw2, M6pr,
Noct, Mospd1, Spag9, Ccnb2, Frs2, Sec63, Gan, Nucks1, Tbl2, Nudcd2, Xiap, Cd44, Msrb3, Evi2, Uqcrfs1, Trip11, Mrpl15, Cbx4, Brd7, Pik3ip1, Nfatc1, Rfx3, Fyn, Agpat1, Hat1,
Atp11a, Heca, Elf2, Pum3, Tmem50b, Abraxas2, Gen1, Lin7c, Lrp1, Gpatch2, Mnt, Rprd1b, Safb, Klhl40, Gadd45g, Cct8, Anxa2, Msl2, Toe1, Ppm1h, Mob1a, Atp5mk, Ccnt1, Ppic, Sptan1,
Peli1, Bet1l, Cd3d, Samd9l, Myo1e, Pxk, Sh3bgrl3, Atrn, Hivep1, Mpzl2, Ms4a6b, Nfrkb, Xirp1, Samd8, Klhl25, Fem1b, Nedd1, Cdc50a, Sdc2, Plekhm3, Elovl5, Amz2, Mdh1, Lgmn, Nit2,
Ralgapa1, Dhx38, Elmo1, Lhfpl2, Slc37a3, C1galt1, Gnpda2, Ms4a14, Sipa1l2, Emb, Kat6b, Itga5, Smad3, Ctsb, Pdia6, Nt5c1a, Virma, Sec31a, Sdf4, Srsf2, Neurl2, Mgst3, Acp2, Zbtb41, Hcfc1r1,
Ptprcap, Pikfyve, Abhd16a, Irx3, Degs1, Slc50a1, Gvin1, Mettl16, Rnf139, Klhl6, Stk17b, Map4k3, Grpel1, Arid2, Frrs1, Camkk2, Ankrd50, Exosc3, Sepsecs, G3bp1, Mtr, Dhx15, Gpi1, Hdlbp, Vps13b,
Ammecr1, Npc2, Atp5mc3, Paf1, Jade1, Rnf13, Rbm5, Uty, Zbtb39, Acadsb, Ccr8, Nhlrc3, Caprin1, Klhl41, Brcc3, Il2ra, Fbxo30, Slc2a1, Atp1b1, Ip6k1, Slc7a1, Zkscan7, Kcnk13, Sec31b, Suds3,
Ankzf1, Gm45140, Dot1l, Prpf8, Fastkd2, Golgb1, Itch, Tmem184b, Actr2, Gnb4, Atxn7l1, Lmna, Rab5a, Ank3, Cmklr1, Slc9a8, Larp4b, Srcap, Ets2, Mmadhc, Mtpap, Rusc2, Ssna1, Klhdc3, Tasor,
Tomm40l, Exoc4, Ap1b1, Ndufa11, Znrf3, Vps51, Kdsr, Tbc1d20, Rasgrp4, Cdkn1b, Anxa11, Rab1a, Slco4a1, Tgfbr2, Klhl28, Calu, Rest, Arpp19, Lyn, Exosc2, Trmt10a, Fbxo42, Pum1, Plrg1, Mrpl12
